cell body membrane (GO:0044298)
Homo sapiens, miEAA, GO Annotations indirect mature

microRNAs (16):
hsa-miR-8485, hsa-miR-6504-3p, hsa-miR-190a-3p, hsa-miR-603, hsa-miR-4719, hsa-miR-335-5p, hsa-miR-5011-5p, hsa-miR-362-3p, hsa-miR-4789-5p, hsa-miR-30a-5p, hsa-miR-3941, hsa-miR-329-3p, hsa-miR-5580-3p, hsa-miR-16-5p, hsa-miR-935, hsa-let-7c-5p
